Pathway: Arginine and Proline Metabolism
Species: Homo sapiens
Database: SMPDB, Enrichment Map gene sets
Identifier: SMP0000020

Genes (20):
- GATM (glycine amidinotransferase)
- DAO (D-amino acid oxidase)
- ASL (argininosuccinate lyase)
- ASS1 (argininosuccinate synthase 1)
- OTC (ornithine transcarbamylase)
- OAT (ornithine aminotransferase)
- GAMT (guanidinoacetate N-methyltransferase)
- PYCR2 (pyrroline-5-carboxylate reductase 2)
- EPRS1 (glutamyl-prolyl-tRNA synthetase 1)
- ALDH4A1 (aldehyde dehydrogenase 4 family member A1)
- SLC25A15 (solute carrier family 25 member 15)
- RARS2 (arginyl-tRNA synthetase 2, mitochondrial)
- NOS1 (nitric oxide synthase 1)
- GOT1 (glutamic-oxaloacetic transaminase 1)
- ARG1 (arginase 1)
- PRODH (proline dehydrogenase 1)
- P4HA3 (prolyl 4-hydroxylase subunit alpha 3)
- GLUD1 (glutamate dehydrogenase 1)
- CPS1 (carbamoyl-phosphate synthase 1)
- CKB (creatine kinase B)
